Organism: Homo sapiens
Source: ChEA3 tissue library, skin
Content: genes co-expressed with the factor in samples of this tissue

Co-expressed genes (300):
AL049794.1, RP11-270M14.1, GAPDHP72, FTLP3, AC007040.11, MINAR2, CCDC200, FTLP2, SLC35B1, FOXL2NB, TMEM35B, FLT3LG, AP003068.18, ZNF843, CSTF1, RP11-169K16.8, C1orf167, KCNJ14, CASP16P, GLRXP3, SRARP, PDILT, RP11-466F5.6, TRIM5, TMEM266,
IFITM2, LILRA2, NQO1, GLRX, MYL12A, RSPH10B2, NOTO, NR2F2, GTF2IP11, CYP3A43, DYDC1, NYAP2, ZNF835, ZNF7, NOS2P3, NAP1L6P, PSMA3, SLC12A3, PDE4C, AL353898.1, MYLK, AC019109.1, ARID5B, MPHOSPH10, CHRNB4,
SAR1A, HSPA8P1, RND3, RP11-390M11.1, RP11-347C12.3, MTCO1P25, CD44, YWHAQP5, GP2, ANKRD40, DAND5, GSTM3, ELOCP33, TERB1, AC016582.2, DNAJC3, SPATA31A7, AC074019.2, LYL1, PSPN, SLC36A3, AC110926.4, MDS2, RP11-229P13.2, GTF2A2,
CAPZA1, CPT1C, XRRA1, ZDHHC8BP, RPS6P20, FCRL2, RHBG, CATIP, RP11-57C19.2, VSIG1, RPL5P8, COA8, STMND1, PSME2P2, WNK4, CTD-2521M24.4, FTL, ATP5F1EP2, ACTG1P19, ATP1A4, FRMPD3, HAMP, ABHD1, FKBP1C, SEC22B,
CFAP97D1, TMSB4XP4, C1QTNF2, TFR2, HSCB, BHMT2, FAM221B, ARGFXP2, KCNK3, MT1B, MARCKSL1P2, ZNF321P, BCL2L15, HMGB1P39, NDUFB6, RP11-58E21.1, FRRS1L, RP11-566K19.12, TBXA2R, AC016712.1, FTLP15, AC063976.7, RP11-208P4.1, PRR27, RP11-480I12.9,
CALU, KCNJ11, CASP9, ABCC6, RP3-481F12.1, ACSL6, TTC16, RP11-234B24.6, PRXL2C, HFE, ARHGAP42P5, SWSAP1, ACTG1P9, IL10, CTC-543D15.1, TNFRSF11B, ZNF90P3, SVOP, MRPS24, ZIM3, MTCO1P14, TMEM191C, RP11-288E14.2, MRPL47, TLCD3B,
ANKRD62, RP11-221H10.1, CTTN, RP11-587P21.1, KCNG4, TCF23, PHACTR2, CYP1A2, RPL36AP15, TMEM263, RP11-124D2.7, TWSG1, SLAMF6, RPS27L, SULT2A1, FAM171B, LARP4B, RP11-111F16.2, RP11-526K21.2, AAMDC, VPS29, TLK1, SKP1, EEF1A1P8, EEF1A1P14,
CFAP74, TMPRSS11BNL, CABP4, AC009967.3, SGCB, OTOA, ITGA2B, MRPL36, CLEC3A, AC073551.1, LRRC36, MTCO1P53, RPL5P11, MIOX, AL365202.1, RP11-231P20.6, AL354828.2, PRND, RP11-44D5.1, SPCS2P4, RP11-100N21.1, RP11-85G20.2, GRM6, RP11-805L22.2, MAST1,
RP11-809N15.3, RP5-1189B24.1, EIF1AY, RAB42, RP11-384B12.2, PSG10P, SRPRB, HNRNPA1L3, ZNF969P, PDCD6IPP2, TLR10, TMCO4, Z97634.3, CCDC27, CDH18, TAF1L, CYP17A1, RPS20P22, BICC1, SLC30A2, OSTC, RP11-395L14.17, MOV10L1, KCTD19, PHYHD1,
DIRAS2, RBM22P2, NDUFC1, REXO2, NDUFV2P1, TMIGD2, ZNF567, MISO1, ARF4, RP11-83J16.3, PTGES3L, RPL21P111, DOCK8-AS1, YWHAZP2, NANP, TIMM17A, SLC48A1, ACTBP9, ANXA2P1, CUTA, INGX, DNAAF6, AC111200.2, POLN, SLC26A8,
AGMAT, AC012454.4, LINC03042, TMEM105, ADGRD2, SCIMP, AC018738.2, LSM12, CTD-2501B8.1, FFAR4, SRP14, RPL15P20, ZNF568, PELO, CTC-539A10.7, CEACAM22P, RPSAP61, CSTL1, CYB5R5, MIER1, RPL21P131, C1GALT1C1, EEF1GP1, CTB-159G17.3, TATDN1,
C2orf80, MKRN9P, PIGC, SLC16A4, RP11-686D22.7, SIGLEC11, APOC1P1, AMD1P4, IYD, TBX5, RPL7P6, RP11-64K7.1, SNTG1, RP11-34P1.1, BNIP3P28, SEC14L4, PXK, MT1L, ADRA1A, CTD-2033A16.2, CHRM2, SLC28A2, DEPDC4, GATA2, SYNPO2L

Transcription factor: FOXF1 (forkhead box F1)
